microRNA set: mir-493
Organism: Homo sapiens
Source: miEAA, miRBase Family precursor

microRNAs (1):
- hsa-mir-493
